FTHL17 (Homo sapiens): relations recorded in curated interaction databases

FTHL17 interacts with ESR2 (BioGRID) [PMID 29509190]; GSG1 (IntAct/BioGRID) [PMID 32296183]; KRTAP10-8 (IntAct/BioGRID) [PMID 32296183]; NBPF19 (BioGRID) [PMID 32296183]; NOTCH2NLA (BioGRID) [PMID 32296183]; NOTCH2NLC (IntAct) [PMID 32296183]; PUF60 (IntAct/BioGRID) [PMID 32296183]; SLC35E1 (IntAct/BioGRID) [PMID 32296183]; TMEM239 (IntAct/BioGRID) [PMID 32296183].